Curated Gene Ontology annotations of one organism
Evidence codes: ISS sequence or structural similarity

mitochondrial inner membrane (cellular component, GO:0005743)
- MT-CYB (Cytochrome b): located in, ISS

Organism: Anoura caudifer
